Gene list: Abnormal Otic Capsule Morphology MP:0000039
Species: Mus musculus
Database: Enrichr library MGI Mammalian Phenotype Level 4 2024
Set type: genes associated with a phenotype
Resource: http://www.informatics.jax.org/

Genes (14):
Hoxa2, Fign, Igf1, Memo1, Gli3, Dusp6, Fgfr2, Gas1, Chd7, Hoxa1, Phex, Dlx5, Tnfrsf11b, Tbx1
